Kinase: CDK2 (cyclin dependent kinase 2)
Organism: Homo sapiens
Source: KEA3, mentha library
Content: binding partners from mentha

Interacting proteins (663):
CDK3, ACTA1, EIF5A2, MFAP1, EEF2, EEF1D, RPS10, CDC7, TUFM, RPS5, PPP1CB, NTRK1, ZMYND11, KMT2E, H2AC12, RPL22, PPIB, CKS2, TUBG1, CASP3, UBE2I, GARS1, SHROOM3, RPL35, RPS18,
ESYT1, EIF3A, POLL, SMAD3, SMC3, FLNB, YARS1, CDK2AP1, RPL12, PRKCH, RPS3A, BIRC5, H4C16, UBTF, CDC25C, CUL4B, EP300, SMARCA5, DSP, ATP1A1, PABPC1, STMN1, TRIM28, CCNB2, CCT6A,
CDC45, RPS19, SMTNL2, POLR2A, ALDOC, RPL18, SERPINH1, PLA2G4A, IARS1, MIDEAS, RAI14, RPL36, MAPK15, CDK20, STOML1, CDX2, TKT, GOT2, SYNCRIP, SORT1, HADHA, POLR3H, ENO1, CBS, RRM1,
CLIC4, RCC2, RACK1, DDX3X, SEMG1, MS4A3, KPNB1, H2BC21, BCCIP, CDC25A, LYZ, RPS24, RRN3, PKM, DHX15, PSAT1, CCNE2, UCHL1, LATS2, GSTK1, RPS8, PCED1A, YWHAE, AKR7A2, UHRF2,
FUBP1, UBE2A, HSP90AA1, ARPC2, RPS28, S100A4, IDH2, ARPC5L, DHRS1, RPL23A, RBM3, MAPRE2, FSCN1, ARF6, PSMC6, DBF4, ACTN1, SRRM2, PNN, XRCC5, RBM7, TSPYL2, MYO18A, HK1, DAPK3,
AURKAIP1, PGK1, NUMA1, PSMB6, APOO, PSMD3, IPO7, CDK16, RPL10L, PTP4A3, RPL37, LMNA, PRC1, HMGB2, CKB, NFYB, DBN1, HSPA9, GSN, UGP2, ILF2, CCN3, MCM6, H1-0, RPL11,
ARF1, EIF3I, PIN1, LMO7, VCL, RPL26, RPS12, E2F4, IGF2BP3, SND1, SAP18, CEBPA, RPL34, CDK1, RPS2, ORC1, TMED10, TTN, RPS27A, FLNC, HSP90AB1, LRRK2, NOMO1, SNU13, OFD1,
MATR3, DHX9, MCM7, GMNN, RPLP0, UBE2T, BRCA2, HMGB1, LIG1, IFITM2, DDX5, PSMD2, DEK, PFN1, HNRNPD, CAPZB, NPDC1, TCOF1, MT-CO2, RPS23, LDHA, EIF4A1, DSTN, VDAC1, TTK,
RAP1GDS1, SLC25A4, MARCKS, VIM, MYBL2, PRDX2, YWHAG, RPL19, PCNA, TPM3, GOLGA2, UBE2N, ID3, KPNA2, CAPRIN1, CORO1C, ATP5PO, LIMCH1, VPS35, AZGP1, PPIA, RPE, SNRPD2, UBE2M, CCND2,
SPDYA, MCM2, PSMD9, PGAM5, CNKSR2, SF3B3, HNRNPU, E2F1, CCNE1, S100A8, PPP1CC, CNTROB, COPB1, MYO6, CDK5R1, PARP10, CDT1, RPL28, HSPE1, MYH10, CCT3, MRPL27, PARP1, PHB1, CCND1,
RAB5C, BLTP3B, G3BP2, PODXL, CCND3, NFYA, CCT5, PUF60, PHGDH, AFAP1, CYB5R3, HRNR, CLTC, CCNB1, PPP1R12A, TPP2, BARD1, SPECC1L, EEF1A1, TBCA, MYO1C, PCBP1, SEC16A, TSC22D1, VARS1,
DSC1, TCP1, IDH1, HCFC1, ACOT13, NAA25, RPS21, PDE4D, EIF3H, RAN, RPS9, MYOF, MCM3, LATS1, POLA1, GATA3, H1-1, RPS20, ACTL6A, ESR1, SPTBN1, NASP, ARF4, PTMA, EPRS1,
CCNA1, ACOT7, OAT, ATP5F1B, RPL32, FLII, GPI, PRDX6, SMAD2, CCNA2, FLG2, TES, MTHFD1, RBM4, MYL12B, PPM1B, ILF3, TALDO1, BTBD2, USP7, APOD, MYH9, TAF7, CCT8, SSR4,
TMEM54, RPS27, CDC5L, SMC4, HSPA8, CAND1, ALDOA, DOCK7, ST13, DDX21, PSMD8, VAT1, ATP5F1A, EIF3E, SNRPE, ERH, CCNB3, RPS17, H1-3, ASTE1, CRABP2, FASN, TUBB2A, PDIA4, LIN37,
BZW1, VDAC2, ATP5MG, CCT4, CDKN1B, PTBP3, HYOU1, ANG, ARHGDIA, RPL14, PRKDC, FKBP4, TLN1, FEN1, DPYSL3, ANXA5, GNB2, CCNG1, PGR, LRRFIP2, ARID4A, ACTB, FBXW7, DDX39B, DYNC1H1,
SNRPF, HNRNPC, SARNP, PLEC, RADIL, NAP1L1, BRCA1, DPYSL2, HMGA1, PAFAH1B2, ANXA2, KHSRP, NPEPPS, CEBPG, LDHB, FAM133B, NAXD, OGT, CRABP1, CDKN1C, EIF3C, CCT7, CDK2, SERPINB9, LGALS7B,
ALDH18A1, TUBA1C, TMOD3, XRCC6, GSTP1, HSP90B1, KAT2A, LNX2, PSMA6, IMPDH2, AHCY, CCT2, CREBBP, RRAS2, CDK13, NFYC, FABP5, MSN, CAD, IL15RA, TUBB4B, RPS4X, EIF4A3, SYNPO, EZH2,
CLIC1, KIF26B, MAGOHB, HBB, ROBO1, HSPA5, RPS16, DAD1, P4HB, MIF, CCP110, DCD, TARS1, RAB11B, YEATS2, ANXA1, GANAB, HSPA4, ATIC, SKP2, MARCKSL1, CDKN1A, SNRPA, RPL23, SVIL,
SAMHD1, GORASP1, RPL30, FLNA, TPI1, TOP1, SIRT2, COQ6, VCP, YWHAH, RPL27, RPS7, MYO5A, RPA1, PEBP1, USP37, RPL31, FH, MSH2, GDI1, HADHB, SART3, PRDX3, LUZP1, PSMC5,
TPM4, ARGLU1, ASNS, WRAP73, MYO1B, TRIM21, KLF10, AARS1, PSMA5, HMGN2, CNBP, GTF2I, BCLAF1, TAGLN2, RB1, SUB1, THAP11, CYP2S1, SSBP1, NEDD8, SSB, CKS1B, RAB15, TMOD1, SFPQ,
EPB41, CSE1L, TXN, MYH8, SLC25A3, SKP1, DSG1, PCMT1, ELAVL2, HDLBP, ID2, CCNJ, PAICS, LYN, PAFAH1B1, RPS11, BUB1, GLB1, LRPPRC, SRSF7, CTSA, RMDN1, ACP1, PPP1CA, SP1,
YWHAQ, MAPT, HNRNPM, YWHAZ, WDR77, RPL27A, UPF1, CDC6, UBA1, FUS, NPM1, RBL2, SET, ACTG1, DST, PHLDA3, RPLP2, CYCS, RPL7, DDX17, POLD1, PTBP1, GAPDH, SUPT16H, LIMA1,
RPL6, PRKAR1A, HNRNPK, CFL1, TP53, RPS14, MPRIP, FOXM1, SLBP, UBE2H, CDK15, KPRP, RPS13, EIF2S3, MNAT1, COPS5, RBM17, TPM2, CDC20, PRMT1, PDIA3, DDX1, MCM4, CSTA, CNOT7,
ACKR4, GSTM2, EEF1G, RPL8, CBY2, NPAT, CDC25B, NACA2, SPTAN1, H1-5, CTNNB1, C2CD5, CDKN3, CDK7, MGMT, PNP, RPL3, ATP2A3, WDR1, CLTA, RPL13, SMC1A, TOP1MT, HNRNPF, S100A6,
TPT1, HNRNPA1, COG7, PPP2CA, EIPR1, PCBP2, YBX3, TP73, VHL, MT1E, INCA1, AHNAK, CCNH, ORC2, LARS1, PHB2, IKBKG, ABLIM1, ARPC1B, CTPS1, PGD, BMP2K, CASP4, PRDX1, CHAF1A,
AP1B1, HSPD1, KAT2B, MAPRE1, GLG1, PA2G4, CUL1, SARS1, REL, TRA2A, VPS39, RAC1, ATP5PB, FZR1, RBL1, RPL10A, MDH2, MYL6, COPS6, FBL, JUP, GCN1, ALYREF, PDIA6, RHOC,
CALR, GRN, ATP5F1D, TFDP1, SEC23A, RPS3, COPA, CDK6, PSMD11, ENO2, RPS15A, IQGAP1, PML
